Gene list: Cer(d18:0/18:1(11Z))
Species: Homo sapiens
Database: Harmonizome dataset HMDB Metabolites of Enzymes
Link: http://www.hmdb.ca/metabolites/HMDB11762
Set type: metabolite
Association: protein-metabolite associations by manual literature curation
Measurement: association by literature curation

Genes (64):
- ABCA7 (ATP binding cassette subfamily A member 7)
- ACER1 (alkaline ceramidase 1)
- ACER2 (alkaline ceramidase 2)
- ASAH1 (N-acylsphingosine amidohydrolase 1)
- ASAH2 (N-acylsphingosine amidohydrolase 2)
- ASAH2B (N-acylsphingosine amidohydrolase 2B)
- B3GALT5 (beta-1,3-galactosyltransferase 5)
- B3GNT5 (UDP-GlcNAc:betaGal beta-1,3-N-acetylglucosaminyltransferase 5)
- CD1A (CD1a molecule)
- CD1B (CD1b molecule)
- CD1C (CD1c molecule)
- CD1D (CD1d molecule)
- CD1E (CD1e molecule)
- CERK (ceramide kinase)
- CERS1 (ceramide synthase 1)
- CERS5 (ceramide synthase 5)
- CERT1 (ceramide transporter 1)
- CPTP (ceramide-1-phosphate transfer protein)
- ENPP7 (ectonucleotide pyrophosphatase/phosphodiesterase 7)
- GALC (galactosylceramidase)
- GBA1 (glucosylceramidase beta 1)
- GBA2 (glucosylceramidase beta 2)
- GBGT1 (globoside alpha-1,3-N-acetylgalactosaminyltransferase 1 (FORS blood group))
- GLTP (glycolipid transfer protein)
- GLTPD2 (glycolipid transfer protein domain containing 2)
- GM2A (ganglioside GM2 activator)
- GPAA1 (glycosylphosphatidylinositol anchor attachment 1)
- KLRB1 (killer cell lectin like receptor B1)
- LBP (lipopolysaccharide binding protein)
- NPC2 (NPC intracellular cholesterol transporter 2)
- NSMAF (neutral sphingomyelinase activation associated factor)
- PIGA (phosphatidylinositol glycan anchor biosynthesis class A)
- PIGB (phosphatidylinositol glycan anchor biosynthesis class B)
- PIGC (phosphatidylinositol glycan anchor biosynthesis class C)
- PIGF (phosphatidylinositol glycan anchor biosynthesis class F)
- PIGG (phosphatidylinositol glycan anchor biosynthesis class G (EMM blood group))
- PIGH (phosphatidylinositol glycan anchor biosynthesis class H)
- PIGK (phosphatidylinositol glycan anchor biosynthesis class K)
- PIGL (phosphatidylinositol glycan anchor biosynthesis class L)
- PIGM (phosphatidylinositol glycan anchor biosynthesis class M)
- PIGN (phosphatidylinositol glycan anchor biosynthesis class N)
- PIGO (phosphatidylinositol glycan anchor biosynthesis class O)
- PIGP (phosphatidylinositol glycan anchor biosynthesis class P)
- PIGQ (phosphatidylinositol glycan anchor biosynthesis class Q)
- PIGS (phosphatidylinositol glycan anchor biosynthesis class S)
- PIGT (phosphatidylinositol glycan anchor biosynthesis class T)
- PIGU (phosphatidylinositol glycan anchor biosynthesis class U)
- PIGV (phosphatidylinositol glycan anchor biosynthesis class V)
- PIGW (phosphatidylinositol glycan anchor biosynthesis class W)
- PIGX (phosphatidylinositol glycan anchor biosynthesis class X)
- PIGY (phosphatidylinositol glycan anchor biosynthesis class Y)
- PIGZ (phosphatidylinositol glycan anchor biosynthesis class Z (Gwada blood group))
- PLEKHA8 (pleckstrin homology domain containing A8)
- PLEKHA8P1 (pleckstrin homology domain containing A8 pseudogene 1)
- SGMS1 (sphingomyelin synthase 1)
- SGMS2 (sphingomyelin synthase 2)
- SGPL1 (sphingosine-1-phosphate lyase 1)
- SMPD1 (sphingomyelin phosphodiesterase 1)
- SMPD2 (sphingomyelin phosphodiesterase 2)
- SMPD3 (sphingomyelin phosphodiesterase 3)
- SMPD4 (sphingomyelin phosphodiesterase 4)
- SPHK1 (sphingosine kinase 1)
- UGCG (UDP-glucose ceramide glucosyltransferase)
- UGT8 (UDP glycosyltransferase 8)
